L-citrulline catabolic process
Sus scrofa, Gene Ontology annotations

The chemical reactions and pathways resulting in the breakdown of L-citrulline.

Identifier: GO:0019241
Synonyms: citrulline breakdown; citrulline catabolism; citrulline degradation
Parent terms: is a amino acid catabolic process; is a non-proteinogenic amino acid catabolic process
Aspect: biological process
Evidence codes: IEA electronic annotation

Genes annotated directly (1):
- ASS1 (argininosuccinate synthase 1): involved in, IEA
